# wound healing, spreading of epidermal cells (GO:0035313)

Organism: Homo sapiens
Source: miEAA, GO Annotations indirect mature

microRNAs (258):
hsa-miR-101-3p, hsa-miR-106a-5p, hsa-miR-106b-5p, hsa-miR-122-3p, hsa-miR-122-5p, hsa-miR-1224-5p, hsa-miR-1229-3p, hsa-miR-1233-5p, hsa-miR-1237-5p, hsa-miR-124-3p, hsa-miR-125a-3p, hsa-miR-1273h-5p, hsa-miR-128-1-5p, hsa-miR-128-2-5p, hsa-miR-129-5p, hsa-miR-1295b-5p, hsa-miR-1297, hsa-miR-130a-5p, hsa-miR-130b-3p, hsa-miR-1323, hsa-miR-134-5p, hsa-miR-143-3p, hsa-miR-144-3p, hsa-miR-145-5p, hsa-miR-148a-3p,
hsa-miR-148b-3p, hsa-miR-149-3p, hsa-miR-149-5p, hsa-miR-152-3p, hsa-miR-17-3p, hsa-miR-17-5p, hsa-miR-181a-5p, hsa-miR-181b-5p, hsa-miR-181c-5p, hsa-miR-181d-5p, hsa-miR-183-3p, hsa-miR-183-5p, hsa-miR-186-5p, hsa-miR-1910-5p, hsa-miR-1912-3p, hsa-miR-192-5p, hsa-miR-195-5p, hsa-miR-1976, hsa-miR-205-5p, hsa-miR-20a-5p, hsa-miR-20b-5p, hsa-miR-2114-5p, hsa-miR-215-5p, hsa-miR-218-5p, hsa-miR-221-5p,
hsa-miR-222-5p, hsa-miR-223-3p, hsa-miR-23a-3p, hsa-miR-23b-3p, hsa-miR-23c, hsa-miR-24-3p, hsa-miR-25-3p, hsa-miR-26a-5p, hsa-miR-26b-5p, hsa-miR-296-5p, hsa-miR-29a-3p, hsa-miR-29b-1-5p, hsa-miR-29b-3p, hsa-miR-29c-3p, hsa-miR-302a-3p, hsa-miR-302b-3p, hsa-miR-302c-3p, hsa-miR-302d-3p, hsa-miR-302e, hsa-miR-3064-5p, hsa-miR-3065-3p, hsa-miR-30a-3p, hsa-miR-30b-3p, hsa-miR-30d-3p, hsa-miR-30e-3p,
hsa-miR-31-5p, hsa-miR-3127-3p, hsa-miR-3130-5p, hsa-miR-3200-5p, hsa-miR-329-3p, hsa-miR-330-5p, hsa-miR-335-5p, hsa-miR-338-3p, hsa-miR-3529-3p, hsa-miR-3609, hsa-miR-362-3p, hsa-miR-3622b-5p, hsa-miR-3652, hsa-miR-3689a-3p, hsa-miR-3689b-3p, hsa-miR-3689c, hsa-miR-3691-3p, hsa-miR-372-3p, hsa-miR-373-3p, hsa-miR-375-3p, hsa-miR-383-3p, hsa-miR-3910, hsa-miR-3934-5p, hsa-miR-3941, hsa-miR-4251,
hsa-miR-4262, hsa-miR-4279, hsa-miR-4284, hsa-miR-4292, hsa-miR-4308, hsa-miR-4329, hsa-miR-4430, hsa-miR-4434, hsa-miR-4452, hsa-miR-4465, hsa-miR-4482-5p, hsa-miR-4488, hsa-miR-4493, hsa-miR-4505, hsa-miR-4514, hsa-miR-4516, hsa-miR-4521, hsa-miR-455-3p, hsa-miR-4635, hsa-miR-4667-3p, hsa-miR-4684-5p, hsa-miR-4690-5p, hsa-miR-4692, hsa-miR-4697-3p, hsa-miR-4697-5p,
hsa-miR-4720-5p, hsa-miR-4722-3p, hsa-miR-4728-5p, hsa-miR-4731-5p, hsa-miR-4740-3p, hsa-miR-4751, hsa-miR-4753-5p, hsa-miR-4755-3p, hsa-miR-4768-5p, hsa-miR-4796-3p, hsa-miR-4799-3p, hsa-miR-484, hsa-miR-488-3p, hsa-miR-497-5p, hsa-miR-5004-5p, hsa-miR-5011-3p, hsa-miR-5088-3p, hsa-miR-5093, hsa-miR-512-3p, hsa-miR-515-5p, hsa-miR-5195-3p, hsa-miR-519d-3p, hsa-miR-519d-5p, hsa-miR-519e-5p, hsa-miR-520a-3p,
hsa-miR-520b-3p, hsa-miR-520c-3p, hsa-miR-520d-3p, hsa-miR-520e-3p, hsa-miR-526b-3p, hsa-miR-543, hsa-miR-548a-5p, hsa-miR-548ab, hsa-miR-548ad-5p, hsa-miR-548ae-3p, hsa-miR-548ae-5p, hsa-miR-548ah-3p, hsa-miR-548ah-5p, hsa-miR-548aj-3p, hsa-miR-548ak, hsa-miR-548am-3p, hsa-miR-548am-5p, hsa-miR-548ap-5p, hsa-miR-548aq-3p, hsa-miR-548aq-5p, hsa-miR-548ar-5p, hsa-miR-548as-5p, hsa-miR-548at-5p, hsa-miR-548au-5p, hsa-miR-548ay-5p,
hsa-miR-548az-5p, hsa-miR-548b-5p, hsa-miR-548bb-5p, hsa-miR-548c-5p, hsa-miR-548d-5p, hsa-miR-548h-5p, hsa-miR-548i, hsa-miR-548j-3p, hsa-miR-548j-5p, hsa-miR-548n, hsa-miR-548o-3p, hsa-miR-548o-5p, hsa-miR-548t-5p, hsa-miR-548w, hsa-miR-548x-3p, hsa-miR-548y, hsa-miR-5580-5p, hsa-miR-5585-5p, hsa-miR-5588-5p, hsa-miR-5589-5p, hsa-miR-559, hsa-miR-5680, hsa-miR-5694, hsa-miR-5695, hsa-miR-5697,
hsa-miR-5703, hsa-miR-572, hsa-miR-5787, hsa-miR-603, hsa-miR-605-3p, hsa-miR-6126, hsa-miR-637, hsa-miR-649, hsa-miR-6504-5p, hsa-miR-664a-3p, hsa-miR-6722-5p, hsa-miR-6724-5p, hsa-miR-6727-3p, hsa-miR-6731-3p, hsa-miR-6747-3p, hsa-miR-6756-3p, hsa-miR-6760-5p, hsa-miR-6761-5p, hsa-miR-6773-5p, hsa-miR-6778-3p, hsa-miR-6778-5p, hsa-miR-6779-5p, hsa-miR-6780a-5p, hsa-miR-6785-5p, hsa-miR-6791-5p,
hsa-miR-6799-5p, hsa-miR-6807-5p, hsa-miR-6808-5p, hsa-miR-6817-3p, hsa-miR-6819-3p, hsa-miR-6825-5p, hsa-miR-6833-3p, hsa-miR-6842-3p, hsa-miR-6846-3p, hsa-miR-6846-5p, hsa-miR-6848-5p, hsa-miR-6873-3p, hsa-miR-6877-3p, hsa-miR-6877-5p, hsa-miR-6878-5p, hsa-miR-6882-5p, hsa-miR-6883-5p, hsa-miR-6887-3p, hsa-miR-6893-5p, hsa-miR-7106-5p, hsa-miR-7110-3p, hsa-miR-7160-5p, hsa-miR-744-5p, hsa-miR-764, hsa-miR-769-5p,
hsa-miR-8073, hsa-miR-8485, hsa-miR-9-3p, hsa-miR-92a-3p, hsa-miR-93-5p, hsa-miR-940, hsa-miR-942-5p, hsa-miR-98-5p
